Organism: Homo sapiens
Source: ChEA3 tissue library, colon
Content: genes co-expressed with the factor in samples of this tissue

Co-expressed genes (300):
ZFP14, ZNF470, ZNF583, ZNF527, DNM1P46, FBXO48, ZNF605, GPALPP1, ZNF891, ZNF8, ZFP82, ZNF765, ZNF850, LYRM7, ZNF419, SBF2, ATP6V0A2, SSTR2, MPV17L, ZNF225, PDE6A, DNAL1, ZNF506, CCDC27, PLEKHA5,
ZNF383, ZNF675, SLC16A10, HNRNPA1P54, ACSL6, FAM228B, TMEM192, RPS6KA5, ZNF611, ICA1L, CTD-2554C21.2, TCF23, CCDC30, WTIP, KCNG4, CYB5R5, RP11-169L17.3, AC110926.4, KCNB1, PKD1L2, RILPL1, MPPED2, PCDHGA8, RNF115, ZNF26,
GADL1, ZNF268, ABRAXAS1, RP11-586D19.1, AC074141.3, GPR82, UNC80, ZNF562, ZNF382, ZNF445, AL023806.1, GK5, ZNF347, FAM110D, SCAND2P, TRIM73, LRCH3, POU5F2, RP1-34L19.1, SAG, PRDM5, L3MBTL4, PTGR2, GTF2IP7, SEC14L6,
SLC35E3, ZNF766, ZNF667, DRC8, ADGRD2, WHAMMP2, YWHAQP5, RPP14, ZNF774, SLC4A5, HELB, ZC3H6, CCDC125, CA5B, P2RX5-TAX1BP3, LIN28A, POTEC, FAM153CP, CYP27C1, ZNF554, TYW5, ZNF726, ZNF426, SVOP, CTB-167G5.6,
TEX9, NANOG, KIAA2012, CFAP221, GALR1, KIAA1328, WDR31, MCF2L2, ZBTB8B, ADAMTSL3, FRRS1L, USP8, ATXN3, CCDC122, PLEKHA1, KLRD1, DNAJC18, INTU, FAM227A, SLC4A8, DNAH7, RFTN2, SV2B, ZNF333, NPFFR1,
TMEM68, STK33, RP11-124L9.2, OR7D2, ZNF670-ZNF695, HTN1, ZNF788P, TMC2, TTC7B, WHAMMP3, CEP89, FAM241A, MLANA, CICP27, FBXO40, OLA1P3, FRK, ASB3, DENND2C, CLN5, ZNF568, RP11-362F19.2, ZNF480, ADCY2, ZBTB8A,
WDPCP, MAS1, SPHKAP, PUS7L, VWA5B1, KIF6, PCDHGA6, RAD51D, SLC7A14, KYNU, TRMT9B, C2orf92, DBT, YIPF4, KIN, C8orf34, TMEM106B, ZNF283, PCDHGB8P, PGBD4, ZSCAN30, TTC34, CSPG4P12, TMEM212, ZNF674,
YAF2, ZNF549, ZNF814, ZNF471, CCDC144A, FUT8, RDH16, FGF13, SMAD2, FTO, SLC27A5, MAGI2, EFCAB3, NRDE2, LGI1, CYP1A2, GTF2IRD2, RP11-307A17.2, C2orf81, HTN3, BEND2, PLEKHD1, ADAM32, MAB21L3, AGO3,
AACS, TRIM64C, ZNF626, CFAP107, SCD5, USP33, AS3MT, LCLAT1, ZNF793, CACNA1A, CFAP69, DBIL5P2, PIK3C3, MTO1, ASPA, SPEF2, CNKSR3, FAM47E, AL354822.1, TNFRSF9, KCNA7, AC008072.1, MTRFR, PRDM14, PPIP5K2,
ZNF813, SFXN2, PRPF38AP2, DMAC2L, RP11-9J18.1, ARL10, RPAP2, UNC13C, USP49, KIR3DX1, GOLGA8R, CEACAM22P, INTS6, AP003068.18, SHISA9, EFCAB12, TNR, ZNF542P, SCART1, CFAP74, PRND, ZFAND4, EPB41L4A, EYS, DOCK7,
USP9YP4, HYAL4, NKAP, ST8SIA5, GDPD4, TIGD1, PLA2G2C, SLC36A2, MYLK3, TMEM116, SLC19A4P, ARHGAP28, COL28A1, RHD, CIMIP5, FBXL20, LDHAL6CP, CA5A, RP3-416J7.1, KAT7, TOGARAM2, ZNF169, FAM153B, ZNF493, ZNF621,
RP11-646I6.3, CEP43, RP11-331G2.6, ABCA9, ZNF19, ZNF490, POC1B, NEDD4, RP5-1000K24.2, C12orf60, LYRM4, ATP9B, AP4S1, CYSLTR1, HAP1, S100PBP, FLG2, CCDC90B, ACOT11, ZNF99, TRIM72, HRH4, ZNF37BP, NOX5, ZNF716

Transcription factor: ZFP30 (ZFP30 zinc finger protein)
